Disease: Broad neck
Species: Homo sapiens
Database: DisGeNET, all sources
UMLS: C1853638
Class: Finding

Score 0.1 to 0.3 (22):
- BPTF (bromodomain PHD finger transcription factor)
- HNRNPK (heterogeneous nuclear ribonucleoprotein K)
- IGBP1 (immunoglobulin binding protein 1)
- NUP88 (nucleoporin 88)
- POLE (DNA polymerase epsilon, catalytic subunit)
- PPP1CB (protein phosphatase 1 catalytic subunit beta)
- PSMD12 (proteasome 26S subunit, non-ATPase 12)
- PTPN11 (protein tyrosine phosphatase non-receptor type 11)
- RPS28 (ribosomal protein S28)
- SLC2A1 (solute carrier family 2 member 1)
- SOS1 (SOS Ras/Rac guanine nucleotide exchange factor 1)
- TBX2 (T-box transcription factor 2)
- TWIST1 (twist family bHLH transcription factor 1)
- UBE2A (ubiquitin conjugating enzyme E2 A)
- WNT7A (Wnt family member 7A)
- COG1 (component of oligomeric golgi complex 1)
- TECPR2 (tectonin beta-propeller repeat containing 2)
- MED12 (mediator complex subunit 12)
- MAPRE2 (microtubule associated protein RP/EB family member 2)
- CCDC22 (CCC complex scaffolding subunit CCDC22)
- B3GLCT (beta 3-glucosyltransferase)
- HYLS1 (HYLS1 centriolar and ciliogenesis associated)
